GO term: DNA ligase (ATP) activity
Species: Arabidopsis thaliana
Database: Gene Ontology annotations
Description: Catalysis of the reaction: ATP + deoxyribonucleotide(n) + deoxyribonucleotide(m) = AMP + diphosphate + deoxyribonucleotide(n+m).
Identifier: GO:0003910
Parent terms: is a DNA ligase activity
Aspect: molecular function
Evidence codes: IBA biological aspect of ancestor; IDA direct assay; IEA electronic annotation; ISS sequence or structural similarity

Genes annotated directly (5):
- AT1G49250 (ATP-dependent DNA ligase): enables, IEA; IBA
- AT3G09100 (mRNA capping enzyme family protein): enables, IEA
- ATLIG4 (DNA ligase IV): enables, IDA PMID:11029705; IEA; IBA
- LIG1 (DNA ligase 1): enables, IEA; IBA
- LIG6 (DNA LIGASE 6): enables, IEA; ISS; IBA
